mRNA cis splicing, via spliceosome
Homo sapiens, Harmonizome dataset GO Biological Process Annotations 2023

The joining together, after removal of an intervening sequence composed of one or more introns, of two segments of the same RNA molecule via spliceosomal catalysis to produce an mRNA composed only of exon sequences that all came from the same primary transcript. (Gene Ontology, GO_0045292)

Link: http://amigo.geneontology.org/amigo/term/GO_0045292
Set type: biological process
Association: gene-biological process associations from curated gene annotations
Measurement: association by literature curation

Genes (18):
C9orf78, CACTIN, CLNS1A, CWC15, DCPS, DDX23, HNRNPC, NCBP2, PRPF39, PSIP1, RBM22, SART1, SDE2, SFSWAP, SNRNP200, SRSF1, SRSF12, WBP4
